Organism: Rattus norvegicus
Source: Rat Genome Database disease ontology annotations
Evidence codes: ISO sequence orthology

Genes annotated directly (11):
- Sod1 (superoxide dismutase 1): ISO PMID:11879807
- Nat2 (N-acetyltransferase 2): ISO PMID:22424094
- Eif2ak3 (eukaryotic translation initiation factor 2 alpha kinase 3): ISO from CTD PMID:21685912
- Tra2b (transformer 2 beta): ISO from CTD PMID:25402454
- Srsf2 (serine and arginine rich splicing factor 2): ISO from CTD PMID:25402454
- Mapt (microtubule-associated protein tau): ISO from CTD PMID:12325083; ISO PMID:15792962; ISO PMID:19879020; 1 more | onset, ISO PMID:16839689
- Stx6 (syntaxin 6): ISO from CTD PMID:21685912
- Ogg1 (8-oxoguanine DNA glycosylase): ISO PMID:15841414
- Mobp (myelin-associated oligodendrocyte basic protein): ISO from CTD PMID:21685912
- Tardbp (TAR DNA binding protein): ISO PMID:20512649
- Map2k6 (mitogen-activated protein kinase kinase 6): ISO PMID:12392790

Disease: progressive supranuclear palsy
A movement disease that is characterized by serious and progressive problems with control of gait and balance, along with complex eye movement and thinking problems. It involves gradual deterioration and death of specific volumes of the brain.
Identifier: DOID:678
Synonyms: Familial Progressive Supranuclear Palsy; Progressive Supranuclear Ophthalmoplegia; progressive supranuclear palsies; PSP; Richardson's Syndrome; Richardson Syndrome
Parent terms: is a movement disease; is a ophthalmoplegia; is a basal ganglia disease; is a tauopathy
Child terms with annotated genes: Progressive Supranuclear Palsy 1 (1); Progressive Supranuclear Palsy Atypical (1)
